# GO0042060 wound healing

Organism: Rattus norvegicus
Source: miEAA, miRWalk GO mature

microRNAs (7):
- rno-miR-30c-5p
- rno-miR-30e-5p
- rno-miR-30b-5p
- rno-miR-133a-3p
- rno-miR-30d-5p
- rno-miR-30a-5p
- rno-miR-29b-3p
